# recombinase activating gene 2 deficiency

Organism: Homo sapiens
Source: Rat Genome Database disease ontology annotations
Evidence codes: IAGP association of genotype and phenotype

A severe combined immunodeficiency that is the result of a mutation on Chromosome 6 RAG2 gene involving genetic rearrangement of both the T- and B-lymphocyte receptor genes.

Genes annotated directly (1):
- RAG2 (recombination activating 2): IAGP from ClinVar PMID:10777560; IAGP from ClinVar PMID:15964836; IAGP from ClinVar PMID:16960852; 2 more

Identifier: DOID:0060012
Synonyms: RAG2 deficiency
Parent terms: is a severe combined immunodeficiency
